Klf4 (Kruppel-like transcription factor 4 (gut)) (part 8 of 8)
Mus musculus, UniBind robust binding sites

Method: ChIP-seq peaks with a well-placed motif match, within 1000 bases of a transcription start site; from most of the collection's experiments

Genes with a site, most supported first, continued:
Gm7614, Zscan12, Zscan26, ENSMUSG00000114702, Zkscan8, Gm48356, Vmn1r192, Btn1a1, H2ac10, ENSMUSG00000105109, H4c6, H2bc4, H2ac6, ENSMUSG00000088030, ENSMUSG00000104997, H1f6, H3c2, H2bc1, H2ac1, ENSMUSG00000105874, Gm11340, Ripor2, Aldh5a1, ENSMUSG00000086448, Dcdc2a,
Nrsn1, 2610307P16Rik, Irf4, Gm11373, ENSMUSG00000085770, Gm47662, Gm6093, Gm47916, Gm6129, Fam217a, Tex56, Gm48706, ENSMUSG00000114708, Gm40915, Gm49350, Gm47994, ENSMUSG00000114866, Ofcc1, Gm26688, Gm47067, Gm48107, ENSMUSG00000085759, Gm47683, Gm20751, Gm5083,
Gm27007, Stmnd1, Nup153, A930002C04Rik, A330048O09Rik, Fgd3, Ogn, Gm25394, LOC139441153, ENSMUSG00000065771, Gm2762, Msx2, Hrh2, ENSMUSG00000025867, Mir6944, Mir6945, Gm22777, Gm48174, Klhl3, 1700066J03Rik, ENSMUSG00000114490, Gm35333, ENSMUSG00000114663, Zfp808, ENSMUSG00000113081,
ENSMUSG00000113495, Gm3604, ENSMUSG00000095876, Gm49359, Zfp934, Zfp1008, ENSMUSG00000095020, Fbp1, ENSMUSG00000113257, Gm7712, Cntnap3, Zfp369, Gm7762, Gm48170, ENSMUSG00000113559, Gm48245, Zfp759, Zfp458, Zfp457, Zfp459, ENSMUSG00000044081, Krabd5, 4930525G20Rik, Fastkd3, Mtrr,
Gm36607, D730050B12Rik, Irx4, Zdhhc11, ENSMUSG00000113274, Gm47435, Gm5626, ENSMUSG00000086743, Pcsk1, Glrx, ENSMUSG00000114554, Mef2c, LOC118568041, Acot12, 4833422C13Rik, ENSMUSG00000090907, Fam151b, Bhmt, Gm15907, ENSMUSG00000114055, ENSMUSG00000112934, Snora47, Gm8712, Ankrd31, Gm48579,
Plp2rt, 2310005E17Rik, ENSMUSG00000092116, Smn1, Gm29502, Gm38133, Gm6211, Rgs7bp, Gm25631, Gm48684, Gm15322, Ankrd55, Gm48876, Il31ra, Gm3226, ENSMUSG00000074650, 1700084D21Rik, Ndufs4, Gm18759, Gm47892, Gm18945, Fgf10, ENSMUSG00000086709, Tcstv4, ENSMUSG00000079379,
Gm3739, Gm16741, Gm8396, ENSMUSG00000114532, Gm8416, Gm48595, Gm48600, Gm5087, Synpr, ENSMUSG00000114390, ENSMUSG00000114890, Gm21738, Synpo2l, ENSMUSG00000088873, ENSMUSG00000114875, Gm23502, Lrmda, Gm53003, Gm47907, Gm32224, 4933413J09Rik, Gm48004, Gm48058, Gm7633, Mir3076,
Stab1, ENSMUSG00000088487, Galnt15, ENSMUSG00000115813, Drgx, Gm15512, Gm7778, Mmrn2, 9230112D13Rik, Mir346, Sftpd, ENSMUSG00000089901, ENSMUSG00000115056, Gm32857, ENSMUSG00000088769, ENSMUSG00000115275, ENSMUSG00000086124, Gm8317, Gm15221, Gm49302, 4930447J18Rik, Gm49307, ENSMUSG00000087756, Gm49133, Rnase12,
Ang2, Slc39a2, Gm16617, Tox4, Rab2b, Sall2, Trav13d-4, Traj53, Il25, ENSMUSG00000100162, Rec8, Tgm1, Ltb4r1, Cma2, Rnf17, Gm8983, Gm47694, 1700109G14Rik, Gucy1b2, Mir6541, Gm21021, ENSMUSG00000114260, Defb42, Prss52, 4930471C04Rik,
Mir124a-1hg, Adam2, 1700120O09Rik, Gm20667, Mir6539, Stc1, ENSMUSG00000114833, Nkx3-1, Phyhip, Fgf17, Dok2, Lpar6, Gm4278, Gm15629, Rps2-ps6, ENSMUSG00000115143, Dnajc15, ENSMUSG00000115450, Gm18368, Mtrf1, Gm9748, Pcdh17, Gm49062, Gm48943, Gm33450,
Dach1, Gm49219, Gm22970, ENSMUSG00000084991, Gm41231, ENSMUSG00000088971, Gm34643, 4930432J09Rik, 4930449E01Rik, ENSMUSG00000092664, ENSMUSG00000115800, Gm36107, Gm37495, Gm32093, Gm22379, Gm20167, ENSMUSG00000087921, ENSMUSG00000115093, Gm16311, ENSMUSG00000098281, Rpl19-ps6, Brix1, Rad1, Gm10389, Rxfp3,
Gm49240, Cdh10, ENSMUSG00000084873, Gm49162, ENSMUSG00000115138, Snord123, ENSMUSG00000089072, Erich5, Gm49188, ENSMUSG00000115811, Gm15940, ENSMUSG00000097679, Gm41307, 2310043O21Rik, Gm45924, ENSMUSG00000115070, Dcstamp, Dpys, Gm24751, Gm19303, ENSMUSG00000057262, Gm9920, Gm49257, Gm19510, Gm24696,
ENSMUSG00000099295, ENSMUSG00000098595, ENSMUSG00000115752, Tg, Fam135b, ENSMUSG00000100880, ENSMUSG00000101132, Gm37042, Ly6c2, Rhpn1, ENSMUSG00000089396, BC024139, ENSMUSG00000115946, Wdr97, Vps28, ENSMUSG00000116298, ENSMUSG00000097085, Mir6955, Galr3, Mir1943, Gm49593, Gm49412, Gm24204, Gm49553, 8430426J06Rik,
ENSMUSG00000069439, Csdc2, Ndufb11b, Smim45, Gm49429, Mir3080, ENSMUSG00000116338, Bik, ENSMUSG00000115925, Mir1249, Gm49539, Trmu, Gm49548, ENSMUSG00000116350, Syt10, ENSMUSG00000078847, Pdzrn4, 4930588J15Rik, ENSMUSG00000116237, Gm17546, ENSMUSG00000095638, Col2a1, Or10ad1, Gm44579, Wnt1,
Dhh, Gm49449, Gm49478, Aqp2, Aqp6, Gm17349, ENSMUSG00000115938, Fam186a, Gm49474, Krt2, Pfdn5, Aaas, Gm36246, Gm10337, Hotair, ENSMUSG00000098572, Hoxc10, Hoxc8, Copz1, Gm22598, Slx4, ENSMUSG00000093262, Gm15885, Gm42477, AU021092,
Gm41414, ENSMUSG00000068674, Gm30567, Prm3, Gm11172, ENSMUSG00000080790, Gm6305, Gm9961, Ercc4, Mir193b, ENSMUSG00000109857, Clxn, Gm7748, Spag6l, Ppil2, Gm49683, ENSMUSG00000092957, Cldn5, Iglc3, Gm20615, ENSMUSG00000116922, Map3k13, 1300002E11Rik, ENSMUSG00000068487, Mir8095,
Mir6362, Ahsg, ENSMUSG00000116625, ENSMUSG00000088862, Masp1, Rtp4, Gm45338, Bcl6, Gm37419, Gm31583, Gm49636, Cpn2, Fam43a, ENSMUSG00000116946, Gm49695, Bex6, Slc51a, Tnk2os, 1600019K03Rik, Cfap91, Pla1a, ENSMUSG00000092636, ENSMUSG00000104844, Gm9968, Drd3,
Gramd1c, Tagln3, Gm15640, Gm18694, Rpl24, Gm28037, ENSMUSG00000097896, Gm49576, Gm20942, ENSMUSG00000093149, ENSMUSG00000116811, Gm18825, Gm22268, Gm45029, Chodl, ENSMUSG00000098604, Grik1, Krtap13-21, ENSMUSG00000083226, Olig2, ENSMUSG00000065811, Mir6367, ENSMUSG00000085337, Dnajc28, ENSMUSG00000116834,
Kcne1, Gm49620, Kcnj6, Gm49953, A630089N07Rik, Fbl-ps2, ENSMUSG00000076038, Tmem181a, Cep43, 1700010I14Rik, 6530411M01Rik, Gm49808, A230009B12Rik, Gm6618, Slc22a3, Mas1, Gm16050, Gm7177, ENSMUSG00000116944, BC002059, Gm5165, ENSMUSG00000117049, Gm7072, 6330415G19Rik, Gm7912,
Cldn6, Mir5125, Prss22, Bricd5, Gm50022, Igfals, Mrps34, Eme2, Mir3547, ENSMUSG00000117577, Mslnl, Msln, Metrn, Rhbdl1, ENSMUSG00000094969, Gm50328, Gm49789, Tulp1, 1700030A11Rik, ENSMUSG00000087693, ENSMUSG00000103207, ENSMUSG00000094785, Gm30571, Gm50036, Zfp811,
Gm26693, ENSMUSG00000117347, Smim40, Rps18, Vps52, Gm50333, Gm50336, H2-DMb1, H2-Ab1, Tsbp1, ENSMUSG00000082103, Atf6b, Gm20547, Lst1, Ltb, Mir6975, H2-Q1, H2-Q6, ENSMUSG00000049832, Gm20530, ENSMUSG00000092224, ENSMUSG00000073405, BC023719, H2-T5, Gm20478,
Trim40, Gm6771, Adgrf5, Gm25783, ENSMUSG00000089849, Aars2, Gm17080, 1600014C23Rik, Slc22a7, Gm49893, Daam2, Gm16554, Gm37173, Gm18735, ENSMUSG00000117009, Gm6919, Pot1b, Zfp959, Yju2, Gm16712, Mir7b, Fem1a, Catsperd, Tubb4a, Cd70,
C3, Dreh, Gm4705, Gm9320, Gm16519, Togaram2, E330032C10Rik, Gm49880, Gm31235, Gm49883, ENSMUSG00000117187, Gm31645, Gm50020, Gm50028, Gm50029, Gm37555, ENSMUSG00000117518, Galm, Cdkl4, Slc8a1, ENSMUSG00000117442, 4933433H22Rik, Plekhh2, Gm26612, Gm50091,
Gm50024, Gm26682, LOC118568368, Gm50079, Snrpd1, Gm29992, Gm50097, Gm50076, Zfp35, Gm18085, Gm16558, ENSMUSG00000055771, Gm16344, Proc, Gm5969, Cdc25c, ENSMUSG00000097755, Smim33, Gm50405, Dnd1, Pcdha1, Pcdha7, Gm37388, Pcdha10, Pcdha11,
Pcdhb3, Pcdhb22, Slc25a2, 3222401L13Rik, Pcdhga2, Pcdhga3, Pcdhgb1, Pcdhga6, Gm38182, ENSMUSG00000088384, Gm15333, Gm54728, Ythdc2, Arl14epl, Gm23555, ENSMUSG00000092866, Ctxn3, ENSMUSG00000086607, Iigp1, Mir143, Gm50104, Gm50352, Gm22567, Gm50462, Gm50143,
Ccbe1, Gm15958, Mc4r, Gm50166, ENSMUSG00000117889, Cfap53, ENSMUSG00000076229, ENSMUSG00000117754, 2010010A06Rik, Skor2, Gm50211, Gm47272, Gm50424, Gm50423, Gm50414, ENSMUSG00000118057, Galr1, ENSMUSG00000118012, ENSMUSG00000117888, Gm30889, Tshz1, ENSMUSG00000089744, Neto1, Ptprcap, Ltbp3,
ENSMUSG00000098462, Gm37376, Cox8a, Mir6992, Polr2g, Gm50345, Gm50205, Pepf, Gm336, Gm6501, Ms4a4d, Or5b112, ENSMUSG00000109530, Gm10819, Gna14, Gm50276, Rorb, Gm50308, ENSMUSG00000089993, ENSMUSG00000100075, Gm50425, Dkk1, Lipo3, ENSMUSG00000118513, ENSMUSG00000076300,
Gm50173, Gm24006, ENSMUSG00000114235, A330032B11Rik, Gm25268, Lgi1, Gm50141, Gm50150, ENSMUSG00000118335, ENSMUSG00000097740, Blnk, 4933411K16Rik, Gm50184, 4933403J19Rik, Scd3, Gm26644, 2310034G01Rik, ENSMUSG00000118127, Cfap43, Sorcs3, Gm26629, Gm10197, Mir6715, Habp2, Trub1,
1810007D17Rik, Pnliprp2, Eno4, Zfp950, Acbd7, Dclre1c, ENSMUSG00000083378, Gm13199, Gm13293, Itga8, Gm37811, ENSMUSG00000099246, ENSMUSG00000087086, Gm13325, ENSMUSG00000082520, Spag6, Ptf1aos, Gm13380, ENSMUSG00000089576, Apbb1ip, ENSMUSG00000084625, Gm13422, Gm13387, Stpg3, Rnf208,
Grin1, C8g, Fbxw5, Sohlh1, Abo, Adamtsl2, Fam163b, Sardh, Gm25541, Gm13421, Gm13371, Prrt1b, Mir219a-2, Mir219b, ENSMUSG00000105537, Gm14487, Ptges, Gm13426, Prdm12, Plpp7, Gm13413, Naif1, Gm37169, ENSMUSG00000087635, Fbxw2,
Gm13448, ENSMUSG00000081841, 9030204H09Rik, Crb2, Kynu, Gm13470, ENSMUSG00000085429, Rnd3, Gm28639, 1700057H21Rik, Gm13494, Kcnj3, Tbr1, Dpp4, Ifih1, Gm13595, Csrnp3, Scn1a, Gm13629, ENSMUSG00000027022, ENSMUSG00000116244, ENSMUSG00000109667, Gm13614, Myo3b, Dlx2,
Gm13663, Gm13746, Sp9, Chn1os3, Hoxd12, ENSMUSG00000089015, Ift70a1, Gm13649, Cwc22, Gm13726, Pde1a, Gm13684, Zswim2, Tfpi, Ypel4, Ssrp1, P2rx3, Aplnr, ENSMUSG00000082908, ENSMUSG00000085471, ENSMUSG00000080873, Chrm4, ENSMUSG00000081730, Mir7000, Trp53i11,
Gm13807, Lrrc4c, Gm10801, Gm10800, Rag2, ENSMUSG00000085417, ENSMUSG00000065683, Gm13878, 4930547E08Rik, ENSMUSG00000081010, ENSMUSG00000082379, Platr14, Ccdc73, Them7, BB218582, Gm13924, Fibin, Gm13930, Ryr3, Aqr, Gm13973, D330050G23Rik, Fam98b, Gm29233, ENSMUSG00000084028,
Rpusd2, Mir7665, Pla2g4b, Mfap1a, Terb2, Patl2, Coxfa4l3, Hdc, Astl, Mtln, ENSMUSG00000087785, Fbln7, Gm14029, Idh3b, Gfra4, Gm14052, Fermt1, ENSMUSG00000082399, Snap25, Gm14062, Gm14093, Nkx2-2, Pax1dt, 9030622O22Rik, Foxa2,
ENSMUSG00000083964, Zfp345, Vsx1, Gm28450, Entpd6, ENSMUSG00000082341, 4921509C19Rik, Snph, Gm55214, ENSMUSG00000089898, Myh7b, Sack1c, Aar2, ENSMUSG00000074629, ENSMUSG00000098755, ENSMUSG00000081740, Ctnnbl1, Bpi, Gm25187, Arhgap40, ENSMUSG00000104628, ENSMUSG00000078955, Gm14221, Gm14241, Jph2,
Pabpc1l, Kcns1, Mir7678, Sys1, Gm14302, Gm20458, Wfdc9, ENSMUSG00000088226, Mmp9, ENSMUSG00000085274, Gm11465, Gm11461, ENSMUSG00000085129, Gm14267, Trp53rkb, Gm17096, ENSMUSG00000092849, Gm14235, ENSMUSG00000092923, Gm22704, Gm14258, Gm14266, Gm14271, Mc3r, ENSMUSG00000085949,
ENSMUSG00000093160, Spo11, Mir298, Mir296, Gm20721, Edn3, ENSMUSG00000078902, ENSMUSG00000074521, Ntsr1, Lkaaear1, Myt1, Polr3k, Gm2077, ENSMUSG00000094830, Gm17308, Gm7103, Stmn2, ENSMUSG00000103011, ENSMUSG00000104092, Ralyl, ENSMUSG00000102215, Ca3, Gm43834, Gm30667, Dnajc5b,
ENSMUSG00000082766, Cp, Agtr1b, Nlgn1, ENSMUSG00000074664, Tnfsf10, Gm43344, Mir3092, Tmem212, Cldn11, Gm36990, Mfn1, ENSMUSG00000084530, Mir1897, ENSMUSG00000105153, Adad1, Gm9845, ENSMUSG00000106000, Platr4, Gm5846, ENSMUSG00000077420, ENSMUSG00000104166, Gm38034, Gm43805, Frem2,
Gm21958, Sohlh2, Gm42608, Gm26671, Gm34240, Gm16129, Plch1, Ssr3, ENSMUSG00000048916, ENSMUSG00000103620, Gm17402, ENSMUSG00000103206, Gm18717, ENSMUSG00000102677, Gm35584, 1110032F04Rik, Gm17641, Gm20691, ENSMUSG00000090941, Rpl32-ps1, ENSMUSG00000037096, ENSMUSG00000102191, ENSMUSG00000093226, Rbm46os, Cd1d1,
Gm37584, Rxfp4, Dpm3, Gm24608, Mir7669, Ilf2, S100a2, Gm42674, S100a8, ENSMUSG00000105819, Sprr2b, Lce6a, Gm37001, Mir8099-1, Tnfaip8l2, Vps45, Sv2a, H3c15, Gm20632, H3c13, ENSMUSG00000098392, ENSMUSG00000094812, Ankrd34a, Gm22581, Gm42783,
Gm43222, Gm5544, Hmgcs2, ENSMUSG00000085121, Ttf2, Cd2, Gm42941, Gm43243, Gm43241, Sycp1, Gm10964, ENSMUSG00000085754, Ptpn22, Rsbn1, Gm43260, ENSMUSG00000104973, Tafa3, ENSMUSG00000105355, Cimap3, ENSMUSG00000106093, Gm35507, ENSMUSG00000106426, ENSMUSG00000105872, Gm12500, Amigo1,
Aknad1, Col11a1, Dph5, A930005H10Rik, Gpr88, Dbt, Plppr4, Gm42664, ENSMUSG00000104902, ENSMUSG00000084674, Gm43607, ENSMUSG00000087743, Gm10959, Gm42514, ENSMUSG00000105116, Gm42525, Gm43355, Gm42587, Gm43824, Col25a1, Rpl34, Gm42997, Gm23196, Gm43036, Gm4861,
Gm16559, Gm43723, Pdha2, Gm15540, Clca4b, Col24a1, Mcoln3, 4930503B20Rik, Gm43618, ENSMUSG00000084343, ENSMUSG00000090163, ENSMUSG00000099114, Gm38139, Gm24125, Ca8, Clvs1, ENSMUSG00000086233, Gm11827, ENSMUSG00000081884, Cdh17, Tmem67, Rbm12b2, Gm11823, Gm37355, 4930480G23Rik,
Coq3, ENSMUSG00000089323, Gm11894, Fut9, ENSMUSG00000087049, ENSMUSG00000083887, Mob3b, Gm12366, Gm22888, Gm26049, Sit1, Spaar, ENSMUSG00000083417, Ccin, Mir5120, ENSMUSG00000086211, Gm12411, Igfbpl1, Ccdc180, Gm12423, Zfp189, Mrpl50, ENSMUSG00000084970, n-R5s185, ENSMUSG00000087077,
Gm12510, Gm12507, Frrs1l, Gm26138, ENSMUSG00000086470, Zkscan16, Gm12593, Mup6, Gm24117, Orm1, Orm2, Tnc, Trim32, Astn2, Gm11751, Brinp1, ENSMUSG00000088367, Gm11250, B230208B08Rik, ENSMUSG00000086413, Gm13273, ENSMUSG00000094498, Gm13283, ENSMUSG00000054351, Gm49891,
ENSMUSG00000087659, Gm12610, Zfp352, Cyp2j7-ps1, I0C0044D17Rik, Itgb3bp, Gm57839, C130073F10Rik, Fyb2, Gm26047, ENSMUSG00000106163, Pcsk9, Gm12744, Ndc1, ENSMUSG00000085549, Lrp8os2, ENSMUSG00000028612, 4930407G08Rik, Kti12, Cyp4b1-ps1, Gm29434, Eif2b3, ENSMUSG00000095676, ENSMUSG00000085749, Tie1,
ENSMUSG00000086683, Gm12868, Zfp691, Ermap, Gm8439, Col9a2, Nt5c1a, ENSMUSG00000089588, ENSMUSG00000082062, ENSMUSG00000094403, Oscp1, Rpl28-ps3, Gm12946, Gm25323, Trappc3, Gm12928, Gm12929, Gm12939, Zbtb8b, Lck, Dcdc2b, ENSMUSG00000073753, ENSMUSG00000070729, E330017L17Rik, Gm22660,
Matn1, LOC108168713, Snora16a, Snhg12, ENSMUSG00000105911, Med18, Smpdl3b, Rpa2, Mir7017, Sytl1, ENSMUSG00000093886, Cd52, Fam110d, 1700021N21Rik, Gm15979, 1700029M20Rik, Gm37583, Mir7018, 1700095J12Rik, Pla2g2d, Gm25280, ENSMUSG00000080708, Mir7020, Klhdc7a, Mir2139,
Arhgef19, ENSMUSG00000093180, Clcnka, ENSMUSG00000086061, Srarp, Gm13059, ENSMUSG00000081792, Pramel13, Tnfrsf8, Gm42346, Smarca5-ps, Gm13231, ENSMUSG00000082334, Gm13168, Gm13142, ENSMUSG00000094849, ENSMUSG00000095054, Zfp988, Zfp982, Gm20707, Rps19-ps3, ENSMUSG00000094320, ENSMUSG00000078494, Gm13200, Rbp7,
ENSMUSG00000084807, Gm833, Gm25880, ENSMUSG00000097871, Plch2, 5830444B04Rik, Tnfrsf4, Isg15, Samd11, ENSMUSG00000111895, Gm42435, Wdr46-ps, ENSMUSG00000105864, Gm15730, Gm23993, Sema3d, ENSMUSG00000089244, ENSMUSG00000087768, ENSMUSG00000081242, Gm42951, Kmt2e, Rint1, Slc4a2, Chpf2, 1700022A21Rik,
Gm26648, Gm19088, Gm43141, Xrcc2, ENSMUSG00000090671, En2, Gm43610, Shh, Cimip2c, ENSMUSG00000107015, Mir3473e, ENSMUSG00000088514, ENSMUSG00000107220, ENSMUSG00000106896, Gm42867, Msantd1, Hgfac, Plk-ps1, Gm43860, Gm42936, Gm40289, Drd5, Hs3st1, ENSMUSG00000107259, Mir6414,
Gm16223, Gm42552, Gm43022, Prom1, ENSMUSG00000072962, Gm42478, Gm15823, Gm43628, Gm42725, ENSMUSG00000106768, Nsun7, Gm43280, C330024D21Rik, Gm42569, Slc10a4-ps, Gm43717, ENSMUSG00000107272, C78283, Gm43415, Scfd2, Gm15985, Gm42575, Gm6116, Gsx2, Gm19583,
Gm28865, Srp72, ENSMUSG00000106783, Mkrn1-ps1, ENSMUSG00000106863, Gm43086, U90926, Art3, Gm43682, ENSMUSG00000089062, Gm15777, Gm43272, Zfp951, Gm43855, Rps15a-ps5, Gm26872, 1700028K03Rik, Gm43593, ENSMUSG00000072762, A430073D23Rik, Gm42595, Gm42778, Gm43677, C130026L21Rik, Gm42489,
Gm16019, ENSMUSG00000104972, Selplg, Ywhaq-ps2, Gm9936, Oasl1, Gm13822, ENSMUSG00000086849, Gm13842, ENSMUSG00000089248, ENSMUSG00000093041, ENSMUSG00000082365, Gm43274, Gm43051, Gm10390, Sds, ENSMUSG00000092939, Oas1h, Gm42656, Rpl6, Gm26205, Gm16552, Gm42748, Gm15842, A930024E05Rik,
Morn3, Hcar1, ENSMUSG00000104932, Gm43752, Gm37700, Glt1d1, Septin14, Gm42442, Gm42885, Syna, Tmem270, Mir7033, ENSMUSG00000095502, Gm15701, Mir7035, Mir721, ENSMUSG00000092402, Col26a1, Muc3a, Mir6418, Sap25, ENSMUSG00000105787, A430033K04Rik, Uncx, Tmem184a,
Gm42423, ENSMUSG00000105633, ENSMUSG00000105845, Papolb, Mmd2, ENSMUSG00000082308, Rnf216, ENSMUSG00000104836, Gm7291, ENSMUSG00000075569, ENSMUSG00000093856, Gm6272, ENSMUSG00000107037, Gm43460, Gm43461, ENSMUSG00000107079, Gm42791, 5930430L01Rik, Gm43332, Alox5ap, ENSMUSG00000107271, Wdr95, Hsph1, Gm43450, Gng11,
Gmfg-ps, Dlx5, ENSMUSG00000089890, Thsd7a, Gpr85, Gm36406, Gm29591, Wnt2, Gm20756, Mir592, Gm26021, Opn1sw, Tspan33, ENSMUSG00000095989, ENSMUSG00000086854, ENSMUSG00000086542, Mir335, Mir29b-1, ENSMUSG00000104030, Gm14532, Gm43293, Gm43154, ENSMUSG00000086675, Plxna4, Gm1401,
Akr1b10, ENSMUSG00000060411, Fam180a, 1700065J11Rik, Gm23231, ENSMUSG00000106836, Rab19, 8030453O22Rik, Gm26833, Gm37673, Trbv20, Tmem139, Gm44470, Gm25283, ENSMUSG00000108117, Gm7932, Aoc1, Gm24348, ENSMUSG00000107916, Hoxa2, 5730596B20Rik, Hoxa6, Hoxa3, Gm28308, Hoxa7,
ENSMUSG00000098969, ENSMUSG00000099248, Hottip, ENSMUSG00000099173, ENSMUSG00000099229, ENSMUSG00000098538, Prr15, Atoh1, Smarcad1, Prdm5, ENSMUSG00000085689, Gm25260, Gm42889, Igkv12-89, Gm44770, Gm38114, Rnf26rt, 1700009C05Rik, Gm45145, Mir7040, Actg2, Atp6v1b1, Gm44127, Gm44012, ENSMUSG00000081669,
Nat8f4, Gm18290, Figla, Snrpg, Gm44386, Cfap92, Isy1, Gm43937, Gm44001, Vmn1r-ps26, Gm44236, Gm44249, Gm15737, Gm44100, Lmod3, ENSMUSG00000108185, ENSMUSG00000107614, Gm20705, ENSMUSG00000088699, Gm18422, Gm44045, ENSMUSG00000108074, Gm43953, Gm43947, Itpr1,
Grm7, Gm20387, Cav3, Il17re, Prrt3, Slc6a11, ENSMUSG00000107411, Mir7660, Efcab12, H1f8, Rassf4, Gm23908, ENSMUSG00000107933, Ninj2, Gm44260, Gm43915, 1700063H04Rik, Gm16556, Dppa3, Mir200c, Mir141, Gm29008, ENSMUSG00000107578, Tuba3a, Kcna5,
Gm38404, Gm43636, Gm42811, Klrb1a, ENSMUSG00000098728, Clec2d, Klre1, Klra2, Fam234b, Pbp2, ENSMUSG00000082691, BC049715, Art4, Pde6h, Rerg, Irag2, Gm15499, Rep15, Mansc4, Gm21814, Mir295, Mir294, Gm5340, ENSMUSG00000107620, Oscar,
Cnot3, Tmc4, Eps8l1, Gm24537, Tmem190, Gm44983, Ccdc106, Gm15510, Zscan5b, Gm44697, ENSMUSG00000098900, ENSMUSG00000110105, ENSMUSG00000110243, Rnf225, 1810019N24Rik, Obox6, C5ar2, Pnma8b, ENSMUSG00000109355, ENSMUSG00000108471, Irf2bp1, Ppm1n, ENSMUSG00000097266, Exoc3l2, Gm16175,
Gm16184, Igsf23, Gm44651, Zfp114, Zfp93, Zfp94, ENSMUSG00000118562, Irgc, Ceacam10, Cxcl17, ENSMUSG00000108304, Ccdc97, Gm29763, ENSMUSG00000108415, Zfp780b, Dll3, ENSMUSG00000108925, Nccrp1, Ccer2, Zfp790, Gm44873, Ovol3, Clip3, ENSMUSG00000109049, Zbtb32,
Upk1a, Mag, Fxyd3, Gm28184, Gm38285, ENSMUSG00000099715, ENSMUSG00000108332, AW146154, Gm20449, Gm17217, Gm6871, ENSMUSG00000092238, Gm44539, ENSMUSG00000093639, Gm38999, Iglon5, Gm9278, Klk12, Klk5, Klk1b7-ps, ENSMUSG00000108406, Klk1b22, Mir7053, Fuz, Slc6a16,
Slc6a21, Gm45437, ENSMUSG00000109602, Odad1, Gm45442, Abcc6, Gm18706, ENSMUSG00000110060, Tph1, ENSMUSG00000087298, Mrgpra9, Slc17a6, Gm44510, Gabra5, ENSMUSG00000077356, Magel2, Chrna7, Gm44627, Trpm1, Entrep2, ENSMUSG00000086232, Cers3, Gm23233, ENSMUSG00000109021, Gm28745,
Chd2, Gm44734, AU020206, ENSMUSG00000108603, Mir7-2, Hapln3, LOC118567517, Mesp2, Gm21057, ENSMUSG00000082954, Hddc3, Gm16171, Gm45718, BC048679, Mex3b, Gm44723, Gm10610, Gm22177, Gm44751, ENSMUSG00000030623, ENSMUSG00000109037, Gm45186, Gm44978, Gm44934, Gm18943,
ENSMUSG00000097974, ENSMUSG00000099137, Gm45837, Folr1, Trpc2, Or55b3, Or52b4i, Gm45527, Gm45688, Or52f1-ps1, ENSMUSG00000052749, Trim30c, Gm5900, Cckbr, Gm44773, Eif3f, Gm23100, ENSMUSG00000109749, Gm45355, Calca, Gm45153, Gm44652, Gm44763, Acsm4, ENSMUSG00000109404,
Gm9165, Sdr42e2, ENSMUSG00000108351, Scnn1g, Cog7, Gm44987, Gm4973, Gsg1l, 1700123J17Rik, Atp2a1, Gm25579, Mir7059, Sult1a1, Gm21984, ENSMUSG00000000486, Sephs2, Gm45110, Gm44760, ENSMUSG00000108608, Gm44674, Gm44647, ENSMUSG00000109225, Gpr26, ENSMUSG00000108858, Gm16764,
ENSMUSG00000110282, ENSMUSG00000109635, ENSMUSG00000108478, Nps, ENSMUSG00000073803, Foxi2, Gm45278, Gm45613, Mir202, ENSMUSG00000085354, Mir7686, Or13a19, Scgb1c1, C330022C24Rik, Gm15542, Ifitm5, Gm45299, Lmntd2, ENSMUSG00000109936, H19, ENSMUSG00000098816, Gm49394, Th, Tspan32os, Gm37235,
Mrgprg, Gm44999, Shank2, Retn, ENSMUSG00000074482, Tgfbr3l, Zfp958, Gm31135, Gm45073, Gm44516, Nalf1, ENSMUSG00000105098, ENSMUSG00000109271, 3930402G23Rik, Gm44956, ENSMUSG00000085573, Sox1, Gm33326, Gm17022, Mir1968, Gm35392, Angpt2, ENSMUSG00000106605, Gm24335, Gm44620,
Adam3, Adam32, Gm16933, ENSMUSG00000110351, Gm45647, ENSMUSG00000109603, ENSMUSG00000109674, ENSMUSG00000109953, Gm45252, Gm39157, Lrp13, ENSMUSG00000110116, ENSMUSG00000110321, AI429214, ENSMUSG00000110236, ENSMUSG00000097491, Fam149a, Sorbs2, Ufsp2, Cfap96, Gm22857, Cldn24, Aga, ENSMUSG00000109797, Apela,
Gm45886, Nat2, 1700125H03Rik, Zfp781a, Tmem161a, Comp, Slc5a5, Gm7850, Insl3, Cib3, Calr3, 1700030K09Rik, Gm45706, ENSMUSG00000099012, Gm45714, Gm45872, ENSMUSG00000109584, Gm27048, Rln3, Mir181d, Mir181c, Mir27a, Mir24-2, Mir23a, Gm26532,
Mir3074-2, Gm23626, Gm50464, Rtbdn, Junb, Man2b1, ENSMUSG00000110386, Mir8110, Gm35850, Gm19935, Gm45641, Gm45643, Rbl2, Ces1b, Gm45765, Gm45766, ENSMUSG00000110534, Nudt21, Ogfod1, Mt3, Ccl17, Polr2c, Adgrg3, Gm26265, Sap18b,
ENSMUSG00000110661, Gm45895, Gm29682, Ces2f, Ces2g, ENSMUSG00000099465, E2f4, Gm5914, Edc4, Mir7074, Dpep2, Cog8, Nip7, Rps26-ps1, Gm38318, Hp, Tle7, ENSMUSG00000092671, Mir1957b, 4933408N05Rik, Gm16118, Mir7078, Cdh13, Gm45721, Atp2c2,
Klhdc4, ENSMUSG00000077421, Zfp469, ENSMUSG00000110656, Gm26497, Gm10612, A530010L16Rik, Gm45743, Mir7080, Dpep1, ENSMUSG00000097637, ENSMUSG00000094541, ENSMUSG00000096037, Mir1967, ENSMUSG00000089745, Gm9172, Gm10722, Gm11168, Gm10720, Gm10719, Gm10717, Gm10715, Mir101c, Casp4, Gm48640,
Mmp27, ENSMUSG00000111097, ENSMUSG00000111085, Deup1, ENSMUSG00000074501, Gm48738, Eif3g, ENSMUSG00000110915, Mir199a-1, Mir7083, Cnn1, 1810064F22Rik, Gm48478, Zfp599, Gm39307, Dpy19l2, ENSMUSG00000111275, ENSMUSG00000085449, Kcnj5, Gm27240, Gm37192, Pus3, Pate1, Ccdc15, Vsig2,
Panx3, Or8ab1-ps1, Gm48127, ENSMUSG00000097205, ENSMUSG00000096263, ENSMUSG00000110981, Tecta, Trim29, Gm47345, Gm26249, ENSMUSG00000111082, A830035O19Rik, Gm47544, 4930448E22Rik, Gm47153, Nnmt, Htr3a, Ankk1, Bco2, Il18, 2310030G06Rik, Gm25558, Sh2d7, Acsbg1, Isl2,
Gm17226, Gm23407, ENSMUSG00000110989, Gm29322, Gm26868, Gm47237, Cplx3, Islr, Gm33180, 2010001M07Rik, Gm22099, ENSMUSG00000052143, ENSMUSG00000088743, ENSMUSG00000111232, Gm10653, Gm24526, Slc24a1, ENSMUSG00000095892, Slc51b, Ciao2a, Gm28379, ENSMUSG00000086399, Gm47233, ENSMUSG00000097211, Gm27255,
Mns1, Gm27203, ENSMUSG00000098589, Rab27a, Gm27186, Gm20509, Khdc3, Gm27211, Gm27148, Unc13c, Gm48677, Gm38083, Gm47829, Fbxo9, Gm26377, Gm46138, Col12a1, ENSMUSG00000088908, Gm39388, Gm48832, Tbx18, Zfp949, Trim43c, ENSMUSG00000096191, Gm29608,
Mir184, ENSMUSG00000098727, 4930524O08Rik, Zic1, Plscr2, Gm29395, ENSMUSG00000102097, C430002N11Rik, ENSMUSG00000085541, Cldn18, Sox14, ENSMUSG00000103026, Gm36958, Gm22595, Gm37649, Gm37200, Ackr4, Gm46999, ENSMUSG00000100346, Mir2136, Pik3r4, Glyctk, AA543401, Gm17118, Uba7,
ENSMUSG00000103658, Bsn, Gm37247, Mir425, Col7a1, Myl3, Prss42, Prss45, Gm10030, Rtp3, Ltf, Gm26409, Gm47950, Gm48038, Gm18489, Gm16295, Gm47320, Gm49427, Xirp1, Gm26448, Mobp, Gm47068, Gm47069, ENSMUSG00000110730, Cck,
Hhatl, ENSMUSG00000092042, Ccdc13, Gm47111, ENSMUSG00000093598, Mir138-1, Gm47135, Gm47136, Gm47137, Topaz1, Dgkk, Gripap1, Slc38a5, Tspan7, Maob, Efhc2, Slc9a7, Mir5617, Zfp300, Lonrf3, Nkap, Apln, Igsf1, Stk26, ENSMUSG00000086704,
Phf6, Pabir2, Rtl8a, AW822252, Zfp36l3, Ints6l, Mcf2, Hapstr2, Sox3, ENSMUSG00000087565, Fmr1nb, Ids, Mtm1, Vma21, Gabre, Gabrq, Cetn2, Nsdhl, Bgn, Dusp9, Lage3, Cfap47, ENSMUSG00000088097, Gm24123, Las1l,
Ar, Ophn1, Gm14809, Il2rg, ENSMUSG00000092463, ENSMUSG00000083897, Nhsl2, Chic1, Slc16a2, Mir672, Cox7b, Taf9b, Rtl3, ENSMUSG00000093916, Brwd3, 2810403D21Rik, Sh3bgrl, Pof1b, Pabpc5, Pcdh11x, Armcx3, Mir7093, Bex2, Tceal1, Gm25770,
Nrk, Pwwp3b, Tbc1d8b, Gm15031, Alg13, Gm6446, Il13ra2, Lrch2, Tro, Gnl3l, ENSMUSG00000055109, Cnksr2, Map7d2, Rai2, Mir3473a, Ca5b, Vegfd, ENSMUSG00000086008, Tlr7, Prps2, Arhgap6, Mid1, ENSMUSG00000086695, Asmt
